# negative regulation of ERK5 cascade

Organism: Mus musculus
Source: Gene Ontology annotations
Aspect: biological process
Evidence codes: IDA direct assay

Any process that stops, prevents, or reduces the frequency, rate or extent of signal transduction mediated by the ERK5 cascade.

Genes annotated directly (1):
- Mapk7 (mitogen-activated protein kinase 7): acts upstream of or within, IDA PMID:11139578

Identifier: GO:0070377
Synonyms: down regulation of BMK cascade; down-regulation of BMK cascade; downregulation of BMK cascade; negative regulation of BMK cascade; negative regulation of BMK signaling pathway; negative regulation of BMK signalling pathway
Parent terms: is a negative regulation of MAPK cascade; is a regulation of ERK5 cascade
Regulates: negatively regulates ERK5 cascade
